TG(22:0/16:1(9Z)/20:2n6)
Homo sapiens, Harmonizome dataset HMDB Metabolites of Enzymes

Link: http://www.hmdb.ca/metabolites/HMDB46468
Set type: metabolite
Association: protein-metabolite associations by manual literature curation
Measurement: association by literature curation

Genes (34):
CPT1B LIPA LIPG DGAT2 PNPLA3 DGAT1 PNLIP CD36 CES1 LPL LIPF APOE PLB1 P4HB APOB LIPC PNPLA4 CPT1A MOGAT2 APOC3 MTTP APOA4 APOA5 CEL MGLL
SLC27A1 MOGAT3 MOGAT1 LIPE APOA1 PNLIPRP2 PNLIPRP1 CPT2 CETP
